# MP_ABNORMAL_CIRCULATING_INTERLEUKIN_18_LEVEL

Organism: Mus musculus
Source: MSigDB 2026.2.Mm, Mammalian Phenotype Ontology

anomaly in the amount in the blood of a cytokine which enhances the cytotoxic activity of NK cells and cytotoxic T-cells and appears to play a role both as neuroimmunomodulator and in the induction of mucosal immunity

Members (18):
Aim2 Atp7b C1qtnf4 Casp12 Casp4 Ccdc92 Ctse F2rl1 Gbp5 Il18 Il18bp Il1r1 Krt1 Nlrp3 Nlrp6 Prf1 Pycard Slc33a1

Exact source: MP:0008634
